Organism: Gallus gallus
Source: Gene Ontology annotations
Aspect: biological process
Evidence codes: IEA electronic annotation; ISS sequence or structural similarity

Genes annotated directly (1):
- TBX3 (T-box transcription factor 3): involved in, IEA; ISS

GO term: follicle-stimulating hormone secretion
The regulated release of follicle-stimulating hormone, a gonadotropic glycoprotein hormone secreted by the anterior pituitary.
Identifier: GO:0046884
Synonyms: follicle stimulating hormone secretion; follitropin secretion; FSH secretion
Parent terms: is a gonadotropin secretion
